# immunodeficiency 81

Organism: Xenopus tropicalis
Source: Alliance of Genome Resources disease annotations
Evidence codes: IEA electronic annotation

A primary immunodeficiency disease that is characterized by highly variable phenotype that may include both immunodeficiency with recurrent infections, including bacterial and fungal infections, as well as autoimmune features, including autoimmune hemolytic anemia, pancytopenia, thrombocytopenia, and inflammatory bowel disease and that has material basis in homozygous or compound heterozygous mutation in the SLP76 gene on chromosome 5q33.

Associated genes (1):
- lcp2 (lymphocyte cytosolic protein 2): implicated via orthology, IEA based on LCP2 (Hsa)

Identifier: DOID:0061052
Synonyms: IMD81
Parent terms: is a autosomal recessive disease; is a primary immunodeficiency disease
